GO term: DNA biosynthetic process
Species: Candida albicans SC5314
Database: Gene Ontology annotations
Description: The biosynthetic process resulting in the formation of DNA.
Identifier: GO:0071897
Synonyms: DNA anabolism; DNA biosynthesis; DNA formation; DNA synthesis
Parent terms: is a DNA metabolic process; is a nucleic acid biosynthetic process
Child terms with annotated genes: DNA synthesis involved in DNA repair (6); RNA-templated DNA biosynthetic process (6); DNA synthesis involved in DNA replication (6)
Aspect: biological process
Evidence codes: IEA electronic annotation

Genes annotated directly (2):
- CAALFM_C300830CA (DNA ligase (ATP)): acts upstream of or within, IEA
- LIG4 (DNA ligase (ATP)): acts upstream of or within, IEA

Further genes annotated to more specific terms (18):
- CAALFM_C103260WA (ssDNA-dependent ATPase)
- CAALFM_C208740WA (uncharacterized protein)
- CR_05370W_A
- DPB2 (DNA polymerase epsilon noncatalytic subunit)
- EST1 (Est1p)
- EST3 (telomerase subunit)
- GCF1 (Gcf1p)
- HYS2 (DNA-directed DNA polymerase delta subunit)
- POL1 (DNA-directed DNA polymerase alpha catalytic subunit)
- POL3 (DNA-directed DNA polymerase delta)
- POL30 (proliferating cell nuclear antigen)
- POL32 (DNA polymerase delta subunit)
- RAD32 (DNA-directed DNA polymerase eta)
- RAD50 (MRX complex DNA-binding subunit)
- REV1
- REV3 (Rev3p)
- RFA1 (replication factor A subunit protein)
- TERT (Tertp)
